# regulation of adherens junction organization

Organism: Macaca mulatta
Source: Gene Ontology annotations
Aspect: biological process
Evidence codes: IEA electronic annotation

Any process that modulates the frequency, rate or extent of adherens junction organization.

Genes annotated directly (1):
- RDX (radixin): involved in, IEA

Further genes annotated to more specific terms (4):
ADD1, BMP6, PTPN23, VEGFA

Identifier: GO:1903391
Synonyms: regulation of adherens junction assembly and maintenance; regulation of adherens junction organisation
Parent terms: is a regulation of cellular component organization
Regulates: regulates adherens junction organization
Child terms with annotated genes: negative regulation of adherens junction organization (2); positive regulation of adherens junction organization (2)
